Phenotype: abnormal rostral-caudal patterning of the somites
Species: Mus musculus
Database: Mouse Genome Informatics, Mammalian Phenotype annotations of single-gene genotypes
Description: anomaly in the developmental pattern of the somites along the axis that runs from the rostral to the caudal region of the body
Identifier: MP:0008530
Parent terms: is a abnormal somite development; is a abnormal rostral-caudal axis patterning

Genes whose perturbation gives this phenotype (9):
- Dll3 (delta like canonical Notch ligand 3): Dll3<pu>/Dll3<pu> PMID:9662403; Dll3<tm1Rbe>/Dll3<tm1Rbe> PMID:11923214
- Efnb2 (ephrin B2): Efnb2<tm2Sor>/Efnb2<tm2Sor> PMID:17223098
- Fn1 (fibronectin 1): Fn1<tm2.1Ref>/Fn1<tm2.1Ref> PMID:17591922
- Lfng (LFNG O-fucosylpeptide 3-beta-N-acetylglucosaminyltransferase): Lfng<tm1Rjo>/Lfng<tm1Rjo> PMID:9690473; Lfng<tm1Seco>/Lfng<tm1Seco> PMID:18234727; Lfng<tm1Rjo>/Lfng<tm1Rjo> PMID:18234727
- Mesp2 (mesoderm posterior 2): Mesp2<tm7(mespb)Ysa>/Mesp2<tm7(mespb)Ysa> PMID:11973278; Mesp2<tm1Ysa>/Mesp2<tm7(mespb)Ysa> PMID:11973278; Mesp2<tm1Ysa>/Mesp2<tm7.1(mespb)Ysa> PMID:11973278; 3 more
- Nog (noggin): Nog<tm1Amc>/Nog<tm1Amc> PMID:9585504
- Psen1 (presenilin 1): Psen1<tm1Hko>/Psen1<tm1Hko> PMID:11262239; Psen1<tm1Pcw>/Psen1<tm1Pcw> PMID:9153393; Psen1<tm1Shn>/Psen1<tm1Shn> PMID:9160754
- Qki (quaking, KH domain containing RNA binding): Qki<qk-kt1>/Qki<qk-kt1> PMID:10328999
- Ripply2 (ripply transcriptional repressor 2): Ripply2<tm1Asas>/Ripply2<tm1Asas> PMID:17531978
